# periapical periodontitis

Organism: Rattus norvegicus
Source: Alliance of Genome Resources disease annotations
Evidence codes: IDA direct assay; IEA electronic annotation; IEP expression pattern

Inflammation of the PERIAPICAL TISSUE. It includes general, unspecified, or acute nonsuppurative inflammation. Chronic nonsuppurative inflammation is PERIAPICAL GRANULOMA. Suppurative inflammation is PERIAPICAL ABSCESS.

Associated genes (9):
- Ccl12 (C-C motif chemokine ligand 12): marker via orthology, IEA based on CCL7 (Hsa)
- Ccl2 (C-C motif chemokine ligand 2): marker, IEP PMID:24631631
- Ccl7 (C-C motif chemokine ligand 7): marker via orthology, IEA based on CCL7 (Hsa)
- Ccr2 (C-C motif chemokine receptor 2): marker, IEP PMID:24631631
- Ciita (class II, major histocompatibility complex, transactivator): implicated, IDA PMID:20478458
- Cxcr2 (C-X-C motif chemokine receptor 2): marker, IEP PMID:22341067
- Il17a (interleukin 17A): marker, IEP PMID:19166776
- Tbx21 (T-box transcription factor 21): marker, IEP PMID:34916766
- Tnfrsf11b (TNF receptor superfamily member 11B): marker, IEP PMID:32436602

Further genes annotated to more specific terms (2):
Ccr3, Elane

Identifier: DOID:823
Synonyms: Acute Nonsuppurative Periodontitis; Apical Periodontitis
Parent terms: is a periodontitis; is a Periapical Diseases
Child terms with annotated genes: suppurative periapical periodontitis (1); periapical granuloma (4)
